# RPMI8226

Organism: Homo sapiens
Source: Harmonizome dataset CCLE Cell Line Gene Mutation Profiles
Set type: cell line
Association: gene-cell line associations by mutation of gene in cell line
Measurement: gene mutation by hybrid capture sequencing

Genes (107):
ADAM17 ADAM28 ADGRG4 AKAP12 ALPK2 ARFGEF1 BCR BTG1 CCNA1 CCND2 CDH1 CDH11 CDK11B CDK9 CDX2 CEP43 CHD1 CIT CLTCL1 CNTN6 CSNK1D CTBP2 DAPK1 DLL1 DNMT3B
EDNRB EGFR EPHB4 EPHB6 ETV1 FLI1 FMO4 FOXP1 GLI2 GPR87 GRIA3 GRK7 GUCY2C HIF1A IFNB1 IKZF1 IL21R ILK ITPR2 JAK3 KAT6B KDM6A KLK7 KRAS LRP6
LRRK2 MAF MALT1 MAP3K1 MAP3K14 MAPK15 MAPKAPK3 MCM3AP-AS1 MIEN1 MYH1 MYLK MYO3B NCAM1 NEK9 NLRP3 NPR1 NR1H2 OBSCN PAFAH1B2 PAX3 PDGFB PDGFRA PIK3C2G PIK3C3 PMS1
PRAG1 PRKD3 PRKDC PRPF31 PTCH1 RAPGEF2 RASGRF1 RBPJ RECQL4 RPTOR SPEN SS18L1 STAT5A STK31 TAF1L TAOK2 TCF3 TEK TNRC6B TP53 TP63 TRIM33 TRPS1 TSSK3 TSSK6
TTBK1 TTN UBE2O UBE3B VEGFC ZNF217 ZNF521
